# Prelingual Deafness

Organism: Homo sapiens
Source: DisGeNET, all sources
Class: Disease or Syndrome

Score 0.3 or more (20):
- GJB2 (gap junction protein beta 2)
- JAG1 (jagged canonical Notch ligand 1)
- AK2 (adenylate kinase 2)
- BDNF (brain derived neurotrophic factor)
- CACNA1D (calcium voltage-gated channel subunit alpha1 D)
- GJB3 (gap junction protein beta 3)
- SMAD4 (SMAD family member 4)
- MITF (melanocyte inducing transcription factor)
- NR4A2 (nuclear receptor subfamily 4 group A member 2)
- PAX3 (paired box 3)
- POLD1 (DNA polymerase delta 1, catalytic subunit)
- CDC14A (cell division cycle 14A)
- OTOF (otoferlin)
- CLDN14 (claudin 14)
- PCDH15 (protocadherin related 15)
- ESPN (espin)
- SERAC1 (serine active site containing 1)
- TMTC2 (transmembrane O-mannosyltransferase targeting cadherins 2)
- SLC26A5 (solute carrier family 26 member 5)
- PJVK (pejvakin)

Score below 0.1, mostly text-mined (2):
- GJB6 (gap junction protein beta 6)
- SLC26A4 (solute carrier family 26 member 4)

UMLS: C0011052
